recessive mitochondrial ataxia syndrome
Homo sapiens, GenCC gene-disease validity submissions

Identifier: MONDO:0019791

Genes (1):
- POLG (DNA polymerase gamma, catalytic subunit): supportive (autosomal recessive, Orphanet) PMID:15824347
